GO term: insulin-like growth factor II binding
Species: Macaca mulatta
Database: Gene Ontology annotations
Description: Binding to insulin-like growth factor II.
Identifier: GO:0031995
Synonyms: IGF-II binding
Parent terms: is a insulin-like growth factor binding
Aspect: molecular function
Evidence codes: IBA biological aspect of ancestor; IEA electronic annotation

Genes annotated directly (3):
- IGFBP1 (insulin like growth factor binding protein 1): enables, IBA; IEA
- IGFBP6 (insulin like growth factor binding protein 6): enables, IBA; IEA
- INSR (insulin receptor): enables, IEA

Genes annotated directly: enables, IBA (4):
IGFBP2 IGFBP3 IGFBP4 IGFBP5
